Organism: Homo sapiens
Source: CellMarker 2.0
Tissue: Lymphoid tissue
Condition: normal

Marker genes (1):
- TIGIT (T cell immunoreceptor with Ig and ITIM domains): experiment (PMID 26741490)

Cell type: CD8+ T cell, Lymphoid tissue
Cell Ontology: CL:0000625
Papers: TIGIT Marks Exhausted T Cells, Correlates with Disease Progression, and Serves as a Target for Immune Restoration in HIV and SIV Infection. PLoS pathogens 2016 (PMID 26741490)
